Thorny excrescence
Homo sapiens, Enrichr library Jensen COMPARTMENTS

Set type: proteins located in a subcellular compartment
Resource: http://compartments.jensenlab.org/

Genes (26):
BCL2A1 CA13 CA3 CA4 CADM1 CALB2 CARTPT CORT DLG4 GJD2 GRIA2 GRIK2 GRIN1 GRIN2B KARS1 MARCHF7 PCP4 PHF1 PLK2 PVALB REG1A SLC12A5 SLC30A3 SST SYNPR
UNC13A
